Organism: Gallus gallus
Source: Gene Ontology annotations
Aspect: molecular function
Evidence codes: IEA electronic annotation

Genes annotated directly (1):
- CD36 (CD36 molecule): enables, IEA

GO term: lipoteichoic acid immune receptor activity
Combining with lipoteichoic acid and transmitting the signal to initiate an innate immune response.
Identifier: GO:0070892
Parent terms: is a pattern recognition receptor activity
